Phenotype: transmedullary neuron Tm9
Species: Drosophila melanogaster
Database: FlyBase phenotype annotations (phenotypic class, or the anatomical structure affected)
Description: Transmedullary narrow field neuron that has most of its dendritic arborization in medulla layers M2 and M3, with some extensions into M1, M4 and M5 (Gao et al., 2008; Ting et al., 2014), and presynapses in M3 (Gao et al., 2008). Its axon follows the posterior edge of its cognate medulla column (Ting et al., 2014), then crosses in the second optic chiasma and terminates in lobula layer 1 (Fischbach and Dittrich, 1989; Ting et al., 2014), where it outputs to T5 neurons (Shinomiya et al., 2014). It is a cholinergic neuron (Gao et al., 2008; Shinomiya et al., 2014). It expresses the transcription factor sim (Ozel et al., 2021). There is usually one of these cells per optic column (Nern et al., 2025).
Identifier: FBbt:00003797
Synonyms: Tm9
Parent terms: is a narrow field transmedullary neuron; is a Notch ON hemilineage secondary neuron; is a adult cholinergic neuron

Genes whose perturbation gives this phenotype (2):
- PlexA (Plexin A): PlexA<22> (P-stage) PMID:38738602
- Sema1a (Semaphorin 1a): Sema1a<k13702> (P-stage) PMID:38738602
